Regulation of NFE2L2 gene expression
Homo sapiens, Harmonizome dataset Reactome Pathways 2024

Link: https://reactome.org/PathwayBrowser/#/R-HSA-9818749
Set type: pathway
Association: protein-pathway associations from curated pathways
Measurement: association by literature curation

Genes (8):
- CREBBP (CREB binding lysine acetyltransferase)
- EP300 (EP300 lysine acetyltransferase)
- MAFK (MAF bZIP transcription factor K)
- MYC (MYC proto-oncogene, bHLH transcription factor)
- NFE2L2 (NFE2 like bZIP transcription factor 2)
- NFKB1 (nuclear factor kappa B subunit 1)
- NOTCH1 (notch receptor 1)
- RELA (RELA proto-oncogene, NF-kB subunit)
